Organism: Candidozyma auris
Source: Gene Ontology annotations
Aspect: biological process
Evidence codes: IEA electronic annotation

Genes annotated directly (3):
- B9J08_001348: acts upstream of or within, IEA
- B9J08_001868: acts upstream of or within, IEA
- B9J08_004757: acts upstream of or within, IEA

Further genes annotated to more specific terms (13):
B9J08_000417, B9J08_000984, B9J08_001636, B9J08_002487, B9J08_002497, B9J08_002829, B9J08_003281, B9J08_003424, B9J08_003611, B9J08_004955, CNA1, MKC1, RHO1

GO term: regulation of mitotic cytokinesis
Any process that modulates the frequency, rate or extent of mitotic cytokinesis.
Identifier: GO:1902412
Synonyms: regulation of cytokinesis after mitosis
Parent terms: is a regulation of cytokinesis
Regulates: regulates mitotic cytokinesis
Child terms with annotated genes: negative regulation of mitotic cytokinesis (3); regulation of mitotic cytokinetic process (13); positive regulation of mitotic cytokinesis (10)
